# Visceral leishmaniasis

Organism: Homo sapiens
Source: Enrichr library Jensen DISEASES
Set type: genes associated with a disease
Resource: http://diseases.jensenlab.org/

Genes (10):
PKD2L1, ALB, TMEM215, ERMARD, KRT26, KRT39, EZR, MON2, NUTF2, RAB11FIP5
